Organism: Homo sapiens
Source: Gene Ontology annotations
Aspect: biological process
Evidence codes: IDA direct assay; IMP mutant phenotype; ISO sequence orthology; NAS non-traceable author statement

Genes annotated directly (4):
- CMAS (cytidine monophosphate N-acetylneuraminic acid synthetase): acts upstream of or within, ISO PMID:11602804 | involved in, IDA PMID:11602804; IMP PMID:31121216
- GNE (glucosamine (UDP-N-acetyl)-2-epimerase/N-acetylmannosamine kinase): involved in, IMP PMID:31121216
- NANP (N-acetylneuraminic acid phosphatase): involved in, IMP PMID:31121216
- NANS (N-acetylneuraminate synthase): involved in, NAS PMID:10749855; IMP PMID:31121216

GO term: CMP-N-acetylneuraminate biosynthetic process
The chemical reactions and pathways resulting in the formation of CMP-N-acetylneuraminate, a substance composed of 5-(acetylamino)-3,5-dideoxy-D-glycero-D-galacto-non-3-ulosonic acid in glycosidic linkage with cytidine monophosphate.
Identifier: GO:0006055
Synonyms: CMP-N-acetylneuraminate anabolism; CMP-N-acetylneuraminate biosynthesis; CMP-N-acetylneuraminate formation; CMP-N-acetylneuraminate synthesis
Parent terms: is a nucleotide-sugar biosynthetic process; is a CMP-N-acetylneuraminate metabolic process
